microRNA set: NONMMUG013988
Species: Mus musculus
Database: miEAA, NPInter precursor

microRNAs (2):
- mmu-mir-122
- mmu-mir-222
